Organism: Macaca mulatta
Source: Gene Ontology annotations
Aspect: molecular function
Evidence codes: IEA electronic annotation

Genes annotated directly: enables, IEA (7):
HSP90AB1 SLC28A1 SLC28A2 SLC28A3 SLC29A1 SLC29A2 SLC29A3

GO term: uridine transmembrane transporter activity
Enables the transfer of uridine, uracil riboside, from one side of a membrane to the other.
Identifier: GO:0015213
Parent terms: is a pyrimidine nucleoside transmembrane transporter activity
